# HOXA-AS3

Organism: Homo sapiens
Source: miEAA, NPInter precursor

microRNAs (2):
hsa-mir-150 hsa-mir-29c
